GO term: protein-glutamine N-methyltransferase activity
Species: Homo sapiens
Database: Gene Ontology annotations
Description: Catalysis of the reaction: L-glutaminyl-[protein] + S-adenosyl-L-methionine = N(5)-methyl-L-glutaminyl-[protein] + S-adenosyl-L-homocysteine + H+.
Identifier: GO:0036009
Synonyms: protein glutamine N-methylase activity; protein glutamine N-methyltransferase activity
Parent terms: is a N-methyltransferase activity; is a protein methyltransferase activity; is a S-adenosylmethionine-dependent methyltransferase activity
Child terms with annotated genes: peptide chain release factor N(5)-glutamine methyltransferase activity (1); histone H2AQ104 methyltransferase activity (2)
Aspect: molecular function
Evidence codes: EXP inferred from experiment; IBA biological aspect of ancestor; IDA direct assay; IEA electronic annotation

Genes annotated directly (3):
- HEMK1 (HemK methyltransferase 1, mitochondrial release factors N(5)-glutamine): enables, IBA
- FBL (fibrillarin rRNA 2'-O-methyltransferase): enables, IEA
- HEMK2 (HemK methyltransferase 2, ETF1 glutamine and histone H4 lysine): enables, IDA PMID:18539146; EXP PMID:31061526; IDA PMID:31632689; IDA PMID:31636962; 1 more

Further genes annotated to more specific terms (1):
FBLL1
